Gene set: Human rhinovirus A32 1B
Species: Homo sapiens
Database: Enrichr library Virus-Host PPI P-HIPSTer 2020
Set type: human proteins that interact, or are predicted to interact, with a virus or viral protein
Resource: http://phipster.org/

Genes (21):
- CD46 (CD46 molecule)
- YWHAB (tyrosine 3-monooxygenase/tryptophan 5-monooxygenase activation protein beta)
- APP (amyloid beta precursor protein)
- CD55 (CD55 molecule (Cromer blood group))
- MSN (moesin)
- YWHAE (tyrosine 3-monooxygenase/tryptophan 5-monooxygenase activation protein epsilon)
- YWHAG (tyrosine 3-monooxygenase/tryptophan 5-monooxygenase activation protein gamma)
- STAT3 (signal transducer and activator of transcription 3)
- GRB2 (growth factor receptor bound protein 2)
- STAT1 (signal transducer and activator of transcription 1)
- YWHAH (tyrosine 3-monooxygenase/tryptophan 5-monooxygenase activation protein eta)
- ITGA4 (integrin subunit alpha 4)
- BRCA1 (BRCA1 DNA repair associated)
- FN1 (fibronectin 1)
- CSNK2A1 (casein kinase 2 alpha 1)
- NPM1 (nucleophosmin 1)
- YWHAQ (tyrosine 3-monooxygenase/tryptophan 5-monooxygenase activation protein theta)
- SRC (SRC proto-oncogene, non-receptor tyrosine kinase)
- YWHAZ (tyrosine 3-monooxygenase/tryptophan 5-monooxygenase activation protein zeta)
- CSMD3 (CUB and Sushi multiple domains 3)
- SFN (stratifin)
